# transcription elongation from RNA polymerase II promoter (GO:0006368)

Organism: Drosophila melanogaster
Source: FlyEnrichr library GO Biological Process 2018
Set type: genes annotated to a Gene Ontology biological process

Genes (15):
dre4, CG40228, EloA, Polr2I, Nelf-E, spt4, Elp2, TfIIFbeta, TfIIS, TfIIFalpha, polybromo, Cdk12, Cdk9, Spt5, PCID2
